Organism: Canis lupus familiaris
Source: Gene Ontology annotations
Aspect: molecular function
Evidence codes: IBA biological aspect of ancestor; IEA electronic annotation

Genes annotated directly (1):
- KDSR: enables, IEA; IBA

GO term: 3-dehydrosphinganine reductase activity
Catalysis of the reaction: NADP+ + sphinganine = 3-dehydrosphinganine + H+ + NADPH.
Identifier: GO:0047560
Parent terms: is a oxidoreductase activity, acting on the CH-OH group of donors, NAD or NADP as acceptor
